# phagocytosis, engulfment

Organism: Sus scrofa
Source: Gene Ontology annotations
Aspect: biological process
Evidence codes: IBA biological aspect of ancestor; IEA electronic annotation; ISS sequence or structural similarity

The internalization of bacteria, immune complexes and other particulate matter or of an apoptotic cell by phagocytosis, including the membrane and cytoskeletal processes required, which involves one of three mechanisms: zippering of pseudopods around a target via repeated receptor-ligand interactions, sinking of the target directly into plasma membrane of the phagocytosing cell, or induced uptake via an enhanced membrane ruffling of the phagocytosing cell similar to macropinocytosis.

Genes annotated directly (6):
- AIF1 (allograft inflammatory factor 1): involved in, ISS
- ARHGAP25 (Rho GTPase activating protein 25): involved in, IBA; IEA
- BIN2 (bridging integrator 2): involved in, IBA; IEA
- CDC42 (cell division cycle 42): involved in, IEA; ISS
- HAVCR1 (hepatitis A virus cellular receptor 1): involved in, IBA
- VAMP7 (vesicle associated membrane protein 7): involved in, IBA

Genes annotated directly: involved in, IEA (6):
CLCN2 MSR1 SH3BP1 MYH9 ADGRB1 FCGR1A

Further genes annotated to more specific terms (7):
- XKR8 (XK related 8)
- THBS1 (thrombospondin 1)
- MEGF10 (multiple EGF like domains 10)
- XKR7 (XK related 7)
- XKR4 (XK related 4)
- BECN1 (beclin 1)
- XKR6 (XK related 6)

Identifier: GO:0006911
Parent terms: is a plasma membrane invagination; part of phagocytosis
Child terms with annotated genes: engulfment of apoptotic cell (8)
